proton-transporting ATP synthase complex
Nakaseomyces glabratus CBS 138, Gene Ontology annotations

A proton-transporting two-sector ATPase complex that catalyzes the phosphorylation of ADP to ATP during oxidative phosphorylation. The complex comprises a membrane sector (F0) that carries out proton transport and a cytoplasmic compartment sector (F1) that catalyzes ATP synthesis by a rotational mechanism; the extramembrane sector (containing 3 a and 3 b subunits) is connected via the d-subunit to the membrane sector by several smaller subunits. Within this complex, the g and e subunits and the 9-12 c subunits rotate by consecutive 120 degree angles and perform parts of ATP synthesis. This movement is driven by the hydrogen ion electrochemical potential gradient.

Identifier: GO:0045259
Synonyms: F1-F0 complex; hydrogen-translocating F-type ATPase complex; hydrogen-transporting ATP synthase complex
Parent terms: is a proton-transporting two-sector ATPase complex; is a cation channel complex; is a respiratory chain complex; is a catalytic complex
Aspect: cellular component
Evidence codes: IEA electronic annotation; IMP mutant phenotype; ISO sequence orthology

Genes annotated directly (6):
- ATP8: part of, ISO PMID:12527359
- ATP3 (F1F0 ATP synthase subunit gamma): part of, IMP PMID:38242855
- ATP6: part of, ISO PMID:12527359
- ATP9: part of, ISO PMID:12527359
- ATP7 (F1F0 ATP synthase subunit d): part of, IEA
- CAGL0H05489g: part of, IEA
